Organism: Mus musculus
Source: miEAA, NPInter mature

microRNAs (1):
mmu-miR-362-5p

microRNA set: NONMMUG014522
